Organism: Arabidopsis thaliana
Source: Gene Ontology annotations
Aspect: biological process
Evidence codes: IBA biological aspect of ancestor; IDA direct assay; IEA electronic annotation; IEP expression pattern; IGI genetic interaction; IMP mutant phenotype; NAS non-traceable author statement; TAS traceable author statement

Genes annotated directly (388):
- AATP1: involved in, IEP PMID:21359673
- ABA1: acts upstream of or within, IMP PMID:11779861; IMP PMID:16113213 | involved in, IEA
- ABA2: acts upstream of or within, IMP PMID:16682349; IMP PMID:9787459
- ABCC4: acts upstream of or within, IMP PMID:15225287
- ABCG22 (ABC-2 type transporter family protein): acts upstream of or within, IMP PMID:21575091
- ABCG40: involved in, IEP PMID:26820136
- ABF2: acts upstream of or within, IEP PMID:16284313; IMP PMID:16284313; IEP PMID:16463099 | involved in, IEA
- ABF3: acts upstream of or within, IEP PMID:16463099 | involved in, IEA
- ABF4: acts upstream of or within, IEP PMID:16463099 | involved in, IEA
- ABI2: acts upstream of or within, IMP PMID:15599761
- ABI4: acts upstream of or within, IMP PMID:16113213
- ABI5: acts upstream of or within, IEP PMID:11287670 | involved in, IEA
- ACDO1: involved in, IMP PMID:23673981
- ACS2: involved in, IDA PMID:34938306
- ACS6: involved in, IDA PMID:34938306
- ADAP: acts upstream of or within, IMP PMID:19390821
- ADH1: involved in, IEP PMID:8787023; IEP PMID:9611167
- ADR1: acts upstream of or within, IMP PMID:15144382
- AFP2: acts upstream of or within, IMP PMID:18484180
- AIRP1: acts upstream of or within, IMP PMID:20884812
- AKR4C8: acts upstream of or within, IEP PMID:19616008 | involved in, IEP PMID:19616008
- AL5: acts upstream of or within, IEP PMID:25619813
- ALDH10A8: acts upstream of or within, IMP PMID:21053011
- ALDH10A9: acts upstream of or within, IEP PMID:21053011
- ALDH3I1: acts upstream of or within, IEP PMID:11849595
- ANN5 (annexin 5): acts upstream of or within, IEP PMID:16531057 | involved in, IBA; IEA
- ANN6: acts upstream of or within, IEP PMID:16531057 | involved in, IBA; IEA
- ANNAT1 (annexin 1): acts upstream of or within, IEP PMID:16531057 | involved in, IBA; IEA
- ANNAT2 (annexin 2): acts upstream of or within, IEP PMID:16531057 | involved in, IBA; IEA
- ANNAT3: acts upstream of or within, IEP PMID:16531057 | involved in, IBA; IEA
- ANNAT4: acts upstream of or within, IEP PMID:16531057 | involved in, IBA; IEA
- ANNAT7: acts upstream of or within, IEP PMID:16531057 | involved in, IBA; IEA
- ANNAT8 (annexin 8): acts upstream of or within, IEP PMID:16531057; IMP PMID:27135239 | involved in, IBA; IEA
- AO4: involved in, IEP PMID:28188272
- ARCK1: acts upstream of or within, IEP PMID:22225700
- ARP1: acts upstream of or within, IMP PMID:23040517
- ASPG1: acts upstream of or within, IMP PMID:22268147
- AT1G07200: involved in, IEP PMID:32295207
- AT1G07660: acts upstream of or within, IEP PMID:18552355
- AT1G07820: acts upstream of or within, IEP PMID:18552355
- AT1G14310: involved in, IEP PMID:41566362
- AT1G19020 (CDP-diacylglycerol-glycerol-3-phosphate 3-phosphatidyltransferase): involved in, IEP PMID:36474134
- AT1G19490: acts upstream of or within, IMP PMID:33007532
- AT1G22190: acts upstream of or within, IEP PMID:21509693
- AT1G22882: acts upstream of or within, IEP PMID:31001913
- AT1G22885: involved in, IEP PMID:31001913
- AT1G22890 (uncharacterized protein): acts upstream of or within, IEP PMID:31001913 | involved in, IEP PMID:31001913
- At1g31672: involved in, IEA
- AT1G31690 (Copper amine oxidase family protein): involved in, IEP PMID:31862580; IEA
- AT1G31710: involved in, IEP PMID:31862580; IEA
- AT1G36730: involved in, IEP PMID:35128674
- AT1G49230: acts upstream of or within, IMP PMID:23831064
- AT1G60200: acts upstream of or within, IMP PMID:28344583
- AT1G62660: involved in, IEP PMID:19901034
- AT1G63490: acts upstream of or within, IMP PMID:31038749 | acts upstream of or within negative effect, IMP PMID:31038749 | involved in, IEP PMID:31038749
- AT1G65484: acts upstream of or within, IEP PMID:31001913 | involved in, IEP PMID:31001913
- AT1G65486: acts upstream of or within, IEP PMID:31001913 | involved in, IEP PMID:31001913
- AT1G65500: acts upstream of or within, IEP PMID:31001913 | involved in, IEP PMID:31001913
- AT1G68820: acts upstream of or within, IMP PMID:30658512
- AT1G79600: involved in, IMP PMID:23673981
- AT2G04850: involved in, IEP PMID:40750697
- AT2G18340: involved in, IEP PMID:34451739; IBA
- AT2G25625: involved in, IMP PMID:25538186
- AT2G28625: acts upstream of or within, IGI with AT3G56580 PMID:28369480
- AT2G29970: involved in, IEP PMID:32295207
- AT2G32150: acts upstream of or within, IMP PMID:34871999
- AT2G40130: involved in, IEP PMID:32295207
- AT2G41870: involved in, IEP PMID:25289013
- AT3G02480: acts upstream of or within, IEP PMID:18552355 | involved in, IBA
- AT3G02840: involved in, IEP PMID:36474134
- AT3G05640: acts upstream of or within, IEP PMID:18552355 | involved in, IBA; IEA
- AT3G05700: acts upstream of or within, IMP PMID:25218132 | involved in, IBA
- AT3G11130: acts upstream of or within, IMP PMID:21633512
- AT3G13437: acts upstream of or within, IMP PMID:24505441
- AT3G17520: involved in, IEP PMID:34451739; IBA
- AT3G25290: involved in, IEP PMID:40750697
- AT3G27550: involved in, IMP PMID:31359042
- AT3G43670: involved in, IEP PMID:31862580; IEA
- AT3G45930: acts upstream of or within, IEP PMID:18552355
- AT3G46320: acts upstream of or within, IEP PMID:18552355
- AT3G46430: involved in, IEP PMID:18338219; IMP PMID:18338219; IDA PMID:23096681
- AT3G46930: acts upstream of or within, IMP PMID:26222830
- AT3G49190: involved in, IEP PMID:30729606
- AT3G49210: involved in, IEP PMID:30729606
- AT3G53400: involved in, IEP PMID:35128674
- AT3G53600: involved in, IEP PMID:28586434
- AT3G53730: acts upstream of or within, IEP PMID:18552355
- AT3G56200: involved in, IEP PMID:35377091
- AT3G56580: acts upstream of or within, IEP PMID:23415322
- AT3G57540 (Remorin family protein): involved in, IEP PMID:25289013
- AT3G59070: involved in, IEP PMID:40750697
- AT4G00990: involved in, IEP PMID:34197643
- AT4G12290: involved in, IEA
- AT4G17410: involved in, IEP PMID:27676073
- AT4G24275: acts upstream of or within, IMP PMID:16856987
- AT4G25620: involved in, IDA PMID:38242155
- AT4G26555: acts upstream of or within, IMP PMID:24124981
- AT4G26990: involved in, IEP PMID:41566362
- AT4G38410: involved in, IEA
- AT5G08520: involved in, IEP PMID:26243618
- AT5G12420: involved in, IEP PMID:30729606
- AT5G13030 (selenoprotein O): acts upstream of or within, IMP PMID:29576081
- AT5G13780: acts upstream of or within, IMP PMID:26184543
- AT5G14730: involved in, IDA PMID:39166483
- AT5G17960: acts upstream of or within, IEP PMID:25590629
- AT5G21280: involved in, IMP PMID:31250033
- AT5G23680: involved in, IMP PMID:42203875
- AT5G38710: involved in, IEP PMID:20403182
- AT5G38820: involved in, IEP PMID:35377091
- AT5G46320: acts upstream of or within, IMP PMID:24218491
- AT5G47210: involved in, IDA PMID:40478352
- AT5G47530: involved in, IEP PMID:40750697
- AT5G48750: involved in, IEP PMID:40750697
- AT5G53380: involved in, IEP PMID:30729606
- AT5G59613: involved in, IDA PMID:23096681
- AT5G59690: acts upstream of or within, IEP PMID:18552355
- AT5G59970: acts upstream of or within, IEP PMID:18552355
- AT5G61590: acts upstream of or within, IEP PMID:18552355
- AT5G63460: acts upstream of or within, IMP PMID:31102784 | involved in, IEP PMID:31102784
- AT5G64010: acts upstream of or within, IMP PMID:22963672
- AT5G65300: involved in, IEP PMID:33281837
- AtATG18a: involved in, IMP PMID:19587533; IEP PMID:22532286
- ATCHR12: acts upstream of or within, IMP PMID:17605754
- AtLEA4-1: acts upstream of or within, IMP PMID:20668063
- AtRZ-1b: acts upstream of or within, IEP PMID:20850334
- AtRZ-1c: acts upstream of or within, IEP PMID:20850334
- ATX1: involved in, IMP PMID:21309869
- AVP1: acts upstream of or within, IMP PMID:11572991
- AXR1: acts upstream of or within, IMP PMID:8979397
- BAM1: acts upstream of or within, IEP PMID:19502356
- BBD1: acts upstream of or within, IMP PMID:33805821
- BGLU18 (beta glucosidase 18): acts upstream of or within, IEP PMID:16990135
- BHLH100: acts upstream of or within, IEP PMID:18552355
- BI1: acts upstream of or within, IEP PMID:20298483
- BIN2: acts upstream of or within, IMP PMID:36508461
- BRI1 (Leucine-rich receptor-like protein kinase family protein): acts upstream of or within, IMP PMID:36508461 | involved in, IEA
- BRL1: acts upstream of or within, IMP PMID:36508461 | involved in, IEA
- BRL3: acts upstream of or within, IMP PMID:36508461 | involved in, IEA
- BZR1: acts upstream of or within, IMP PMID:36508461
- CAM9: acts upstream of or within, IMP PMID:18643966
- CAMBP25 (calmodulin (CAM)-binding protein of 25 kDa): acts upstream of or within, IEP PMID:15086802
- CBF1 (C-repeat/DRE binding factor 1): acts upstream of or within, IEP PMID:9023378
- CBL1: acts upstream of or within, IMP PMID:17922773
- CBL5: acts upstream of or within, IMP PMID:20077023
- CBL9: acts upstream of or within, IMP PMID:17922773
- CDKC2: acts upstream of or within, IMP PMID:28622431
- CDSP32: involved in, TAS PMID:12084836
- CER1: acts upstream of or within, IMP PMID:21386033
- CER9: acts upstream of or within, IGI with XF1 PMID:23404890
- CEST: acts upstream of or within, IMP PMID:20876334
- CHL: involved in, IEP PMID:19674405
- ChlAKR (NAD(P)-linked oxidoreductase superfamily protein): acts upstream of or within, IEP PMID:19616008 | involved in, IEP PMID:19616008
- CIPK23: acts upstream of or within, IMP PMID:17922773
- CML37: involved in, IEP PMID:36474134
- COR15A (cold-regulated 15a): involved in, IEP PMID:12785063; IEP PMID:8193295
- COR47: acts upstream of or within, IMP PMID:11779861 | involved in, IBA; IEA
- CPD: acts upstream of or within, IMP PMID:36508461
- CPL5: acts upstream of or within, IMP PMID:21231936
- CPUORF47: involved in, IEP PMID:35128674
- CR88: acts upstream of or within, IMP PMID:19148673
- CRL1: acts upstream of or within, IEP PMID:11166433
- CRY1: acts upstream of or within, IGI with CRY2 PMID:16093319 | involved in, IEA
- CRY2: acts upstream of or within, IGI with CRY1 PMID:16093319 | involved in, IEA
- CSDP1: involved in, IEP PMID:17169986
- CSI1: involved in, IMP PMID:22427339
- CSLD5: acts upstream of or within, IMP PMID:20409003
- CuAO1: involved in, IEP PMID:31862580; IEA
- CYCH;1: acts upstream of or within, IMP PMID:23656895 | involved in, IMP PMID:23656895
- CYP707A3: acts upstream of or within, IMP PMID:16623881
- CYP79B2: acts upstream of or within, IEP PMID:23144921
- CYSA: acts upstream of or within, IMP PMID:18523728 | involved in, IEA
- CYSB: acts upstream of or within, IMP PMID:18523728 | involved in, IEA
- DDF1: acts upstream of or within, IMP PMID:21421412
- DGS1: acts upstream of or within, IMP PMID:31118221
- DI19: acts upstream of or within, IEP PMID:7823904 | involved in, IBA
- DI21 (drought-induced 21): acts upstream of or within, IEP PMID:7823904
- DOR: acts upstream of or within, IMP PMID:18835996
- DR4: acts upstream of or within, IEP PMID:7823904
- DREB19: acts upstream of or within, IEP PMID:21069430
- DREB1A: acts upstream of or within, IDA PMID:11158529; IMP PMID:16617101
- DREB2A: acts upstream of or within, TAS PMID:10809011; IMP PMID:16617101
- DREB2B: acts upstream of or within, TAS PMID:10809011
- DRIP1: acts upstream of or within, IGI with DRIP2 PMID:18552202 | involved in, IBA
- DRIP2: acts upstream of or within, IGI with DRIP1 PMID:18552202 | involved in, IBA
- DRS1: acts upstream of or within, IMP PMID:20118918
- EDL3: acts upstream of or within, IMP PMID:21831845
- EDR1 (Protein kinase superfamily protein): acts upstream of or within, IMP PMID:15894742
- EEL: acts upstream of or within, IMP PMID:32690755
- EICBP.B: involved in, IMP PMID:23547968
- EMB2753: acts upstream of or within, IMP PMID:26184543
- EMB2788: involved in, IEP PMID:41566362
- ERA1: acts upstream of or within, IMP PMID:16045476
- ERD10 (Dehydrin family protein): acts upstream of or within, IMP PMID:20054552; IEP PMID:8069491 | involved in, IBA; IEA
- ERD15: acts upstream of or within, NAS PMID:7846179
- ERD5: acts upstream of or within, IGI with P5CS1 PMID:21791601
- ERD6 (Major facilitator superfamily protein): acts upstream of or within, IEP PMID:19901034 | involved in, IDA PMID:9545564
- ERD7: acts upstream of or within, IEP PMID:8075396
- ERF7: acts upstream of or within, IMP PMID:15994908
- ERF71: involved in, IDA PMID:21946064
- ESL1: acts upstream of or within, IEP PMID:19901034
- EXO70B1: involved in, IMP PMID:27956469
- EXO70B2: involved in, IMP PMID:27956469
- FBH3: involved in, IEP PMID:24261563; IMP PMID:24261563
- FIM5: involved in, IEP PMID:41566362
- FTA: acts upstream of or within, IMP PMID:16045476
- GLYI4 (Lactoylglutathione lyase / glyoxalase I family protein): involved in, IEP PMID:21213008
- GolS1: involved in, IEP PMID:11846875
- GolS2: acts upstream of or within, IEP PMID:19502356 | involved in, IEP PMID:11846875
- GORK: acts upstream of or within, IEP PMID:14596925
- GR-RBP2: involved in, IEP PMID:16207746; IEA
- GRP2: involved in, IEP PMID:17169986
- GRP4: involved in, IEP PMID:16207746; IEA
- GRP7: involved in, IEP PMID:16207746
- GSK1: acts upstream of or within, IMP PMID:36508461
- GSTF10: acts upstream of or within, IEP PMID:8253194
- GSTF6: acts upstream of or within, IEP PMID:8253194
- GTL1: acts upstream of or within, IMP PMID:21169508
- HA1: acts upstream of or within, IMP PMID:12047634
- HAI1: acts upstream of or within, IEP PMID:18552355
- HAT22: acts upstream of or within, IEP PMID:27697148
- HB-12: acts upstream of or within, IEP PMID:18552355 | involved in, IEA
- HB-7: acts upstream of or within, IEP PMID:8771791 | involved in, IEA
- HB6: acts upstream of or within, IEP PMID:10527431
- HD2C: acts upstream of or within, IMP PMID:16553900
- HIS1-3: acts upstream of or within, IEP PMID:18552355
- HIS4: acts upstream of or within, IEP PMID:18552355
- HK1: acts upstream of or within, IEP PMID:18077346; IMP PMID:18077346; IMP PMID:23184230 | involved in, IBA
- HK2: acts upstream of or within, IEP PMID:18077346 | involved in, IEA
- HK3: acts upstream of or within, IEP PMID:18077346 | involved in, IEA
- HKL3: acts upstream of or within, IEP PMID:17234224
- HSP81-2: acts upstream of or within, IMP PMID:19148673
- HVA22A: acts upstream of or within, IEP PMID:12081371
- HVA22C: acts upstream of or within, IEP PMID:12081371
- HVA22D: acts upstream of or within, IEP PMID:12081371
- HVA22E: acts upstream of or within, IEP PMID:12081371
- IAA7: acts upstream of or within, IMP PMID:8979397
- IRX1: acts upstream of or within, IMP PMID:15998313
- KIN1: acts upstream of or within, IEP PMID:18552355; IEP PMID:7647294 | involved in, IBA
- KIN2: acts upstream of or within, IEP PMID:18552355; IEP PMID:7647294 | involved in, IBA
- KT1: acts upstream of or within, IMP PMID:22210899
- LAC2 (laccase 2): acts upstream of or within, IEP PMID:16804053; IMP PMID:16804053
- LBD41: involved in, IEP PMID:41566362
- LEA18: acts upstream of or within, IMP PMID:20668063
- LEA3: involved in, IEP PMID:22127738
- LEA4-5: acts upstream of or within, IMP PMID:20668063 | involved in, IBA
- LEA7: involved in, IDA PMID:25988244
- LEW1: acts upstream of or within, IMP PMID:18612099
- LOX2: acts upstream of or within, TAS PMID:8290626
- LSM1A: acts upstream of or within, IMP PMID:26764377
- LSM1B: acts upstream of or within, IMP PMID:26764377
- LSU2: involved in, IEP PMID:41566362
- LTI30: acts upstream of or within, IEP PMID:7948863 | involved in, IBA; IEA
- LTI65: acts upstream of or within, IEP PMID:16463099; IEP PMID:8437577; IEP PMID:8448363
- LTI78: acts upstream of or within, IEP PMID:16463099; IMP PMID:40298460 | involved in, IEP PMID:12694590; IEP PMID:17227550; IEP PMID:18779215; IEP PMID:21374086; 2 more
- LTP2: acts upstream of or within, IEP PMID:20667964
- LTP3: acts upstream of or within, IEP PMID:18552355
- LTP4: acts upstream of or within, IEP PMID:18552355; IEP PMID:20667964
- LTP6: acts upstream of or within, IEP PMID:20667964
- LUG: involved in, IEP PMID:18390806
- LUH: involved in, IEP PMID:18390806
- MAM1: acts upstream of or within, IEP PMID:23144921
- MAPKKK20: acts upstream of or within, IMP PMID:21969089
- MAX2: acts upstream of or within, IGI with EDR1 PMID:15894742
- MBF1C: acts upstream of or within, IEP PMID:15451167
- MDHAR: acts upstream of or within, IEP PMID:19386380
- MEK1: acts upstream of or within, IMP PMID:18248592
- MPB2C (movement protein binding protein 2C): acts upstream of or within, IMP PMID:19074626
- MSS1: acts upstream of or within, IEP PMID:22041897
- MYB15: involved in, IMP PMID:19161942
- MYB2: acts upstream of or within, IEP PMID:8312738
- MYB29: acts upstream of or within, IEP PMID:23144921
- MYB52: involved in, IMP PMID:21399993
- MYB60: acts upstream of or within, IEP PMID:16005291
- MYB68: acts upstream of or within, IMP PMID:33048399
- MYB76: acts upstream of or within, IEP PMID:23144921
- MYB94: involved in, IMP PMID:25305760
- MYB96: acts upstream of or within, IMP PMID:19625633
- MYBR1: acts upstream of or within, IEP PMID:18552355
- NAC019: acts upstream of or within, IMP PMID:15319476 | involved in, IBA; IEA
- NAC3: acts upstream of or within, IMP PMID:15319476 | involved in, IBA; IEA
- NCED3: acts upstream of or within, IMP PMID:11532178
- NCED5: acts upstream of or within, IGI with NCED3 PMID:22171989
- NF-YA5: acts upstream of or within, IMP PMID:18682547
- NF-YB1: acts upstream of or within, IMP PMID:17923671 | involved in, IEP PMID:25490919
- NF-YB11: involved in, IEP PMID:25490919
- NF-YB2: involved in, IEP PMID:25490919
- NF-YB3: acts upstream of or within, IMP PMID:31123093 | involved in, IEP PMID:25490919
- NF-YB6: involved in, IEP PMID:25490919
- NF-YB7: involved in, IEP PMID:25490919
- NF-YC10: involved in, IEP (happens during seedling development) PMID:25490919
- NLP7: acts upstream of or within, IMP PMID:18826430
- NRT1.1: acts upstream of or within, IMP PMID:12509525
- NTMC2T4: acts upstream of or within, IMP PMID:21252258
- OCP3: acts upstream of or within, IMP PMID:19175769 | involved in, IEP PMID:19175769
- OST1: acts upstream of or within, IMP PMID:12047634; IMP PMID:12514244; IMP PMID:16682349; IGI with SNRK2.2, SNRK2.3 PMID:19880399 | involved in, IEA
- P5CS1: acts upstream of or within, IEP PMID:10441499; IEP PMID:18552355; IGI with ERD5 PMID:21791601
- PAD3 (Cytochrome P450 superfamily protein): acts upstream of or within, IEP PMID:23144921
- PCAP1: involved in, IEP PMID:17264065
- PEN3: involved in, IMP PMID:20088904
- PGGT-I: acts upstream of or within, IMP PMID:16183844
- PGR5: acts upstream of or within, IMP PMID:18663471
- PHS1: acts upstream of or within, IMP PMID:15173560
- PHS2: acts upstream of or within, IMP PMID:15173560
- PIP: involved in, IEP PMID:34460901
- PIP1;4: acts upstream of or within, IEP PMID:16235111 | involved in, IBA
- PIP1A: acts upstream of or within, IEP PMID:16235111 | involved in, IBA
- PIP1B: acts upstream of or within, IMP PMID:12566583; IEP PMID:16235111 | involved in, IBA
- PIP1C: acts upstream of or within, IEP PMID:16235111 | involved in, IBA
- PIP2A: acts upstream of or within, IEP PMID:16235111
- PIP2B: acts upstream of or within, IEP PMID:16235111
- PKL: acts upstream of or within, IMP PMID:15347788
- PLAT1: involved in, IMP PMID:25396746
- PLC1 (phospholipase C1): acts upstream of or within, IEP PMID:7732004
- PLDALPHA3: acts upstream of or within, IMP PMID:18364466
- PLT1: acts upstream of or within, IMP PMID:36508461
- PLT2: acts upstream of or within, IMP PMID:36508461
- PMH1: acts upstream of or within, IMP PMID:18725370
- POM1: acts upstream of or within, IMP PMID:17156413
- PP2CA (protein phosphatase 2CA): acts upstream of or within, IEP PMID:16361522; IEP PMID:18552355
- PP2CG1: acts upstream of or within, IEP PMID:22627139
- PR1: acts upstream of or within, IEP PMID:23144921
- PRR5: involved in, IEP PMID:41566362
- PSRP2 (RNA-binding (RRM/RBD/RNP motifs) family protein): involved in, IEP PMID:24220572
- PUB22: acts upstream of or within, IMP PMID:18664614 | involved in, IEA
- PUB23: acts upstream of or within, IMP PMID:18664614 | involved in, IEA
- RAB18: acts upstream of or within, IEP PMID:7823904 | involved in, IBA; IEA
- RAP2.1: acts upstream of or within, IMP PMID:20230648
- RAP2.4: acts upstream of or within, IEP PMID:20031913; IMP PMID:20031913; IEP PMID:21509693
- RAP2.6: acts upstream of or within, IEP PMID:21069430
- Rap2.6L: acts upstream of or within, IEP PMID:21069430
- RbcX1: acts upstream of or within, IEP PMID:21922322
- RCD1: acts upstream of or within, IMP PMID:15208394
- RD19: acts upstream of or within, TAS PMID:8325504
- RD21A: acts upstream of or within, TAS PMID:8325504
- RD26: acts upstream of or within, IMP PMID:15319476; IMP PMID:15341629 | involved in, IBA; IEA
- RD28: acts upstream of or within, IEP PMID:16235111
- RDUF1: acts upstream of or within, IMP PMID:22405823 | involved in, IBA
- RDUF2: acts upstream of or within, IMP PMID:22405823 | involved in, IBA
- RGS1: acts upstream of or within, IMP PMID:16714312
- ROC3: involved in, IEP PMID:34113366
- RPK1: involved in, IEP PMID:9112773; IEA
- RPK2: involved in, IEP PMID:17419837; IEA
- RR1: acts upstream of or within, IEP PMID:26884175; IGI with RR12, RR10 PMID:26884175; IGI with RR10 PMID:26884175; IMP PMID:26884175
- RR10 (response regulator 10): acts upstream of or within, IEP PMID:26884175; IGI with RR12, RR1 PMID:26884175 | involved in, IEA
- RR12: acts upstream of or within, IEP PMID:26884175; IGI with RR1, RR10 PMID:26884175 | involved in, IEA
- SAD1: acts upstream of or within, IMP PMID:11740939
- SAG21: involved in, IEP PMID:21736589; IEP PMID:9617813
- SAL1: acts upstream of or within, IMP PMID:11485991; IMP PMID:19170934
- SAP5: acts upstream of or within, IMP PMID:21293909
- SDIR1: acts upstream of or within, IEP PMID:17573536
- SEH: acts upstream of or within, IEP PMID:7920716
- SHD: acts upstream of or within, IMP PMID:19148673
- SHN1: acts upstream of or within, IMP PMID:15319479
- SIP1: acts upstream of or within, IEP PMID:19502356
- SIP3: acts upstream of or within, IEP PMID:19187042
- SIZ1: involved in, IMP PMID:17905899
- SKdZeta: acts upstream of or within, IMP PMID:36508461
- SLAH1: acts upstream of or within, IEP PMID:27397895
- SLAH3: acts upstream of or within, IEP PMID:27397895
- SLG1: acts upstream of or within, IMP PMID:22248025
- SNRK2.2: acts upstream of or within, IGI with OST1, SNRK2.3 PMID:19880399 | involved in, IEA
- SNRK2.3: acts upstream of or within, IGI with SNRK2.2, OST1 PMID:19880399 | involved in, IEA
- SR1: involved in, IEP PMID:25058458
- STRS2 (DEA(D/H)-box RNA helicase family protein): acts upstream of or within, IMP PMID:18725370
- STZ (salt tolerance zinc finger): acts upstream of or within, IEP PMID:15333755; IMP PMID:15333755
- SUS1: involved in, IEP PMID:14739263
- SUS3 (sucrose synthase 3): involved in, IEP PMID:14739263
- TEJ: acts upstream of or within, IMP PMID:21421372
- TIC (time for coffee): acts upstream of or within, IMP PMID:23869666
- TIL (temperature-induced lipocalin): involved in, IEP PMID:15047901
- TMT1: involved in, IEP PMID:17158605
- TMT2: involved in, IEP PMID:17158605
- TPPI: involved in, IEP PMID:41566362
- TYRDC: acts upstream of or within, IEP PMID:19450582
- UGT78D2: involved in, IEP PMID:41566362
- VOZ1: involved in, IGI with VOZ2 PMID:23167462
- WOL: acts upstream of or within, IEP PMID:18077346 | involved in, IEA
- WRKY33: acts upstream of or within, IEP PMID:18839316
- WRKY57 (WRKY DNA-binding protein 57): acts upstream of or within, IMP PMID:22930734
- WSD1: involved in, IEP PMID:30729606; IMP PMID:30729606
- XDH1: acts upstream of or within, IMP PMID:20153325
- XF1: acts upstream of or within, IMP PMID:19309460
- XTH6 (xyloglucan endotransglucosylase/hydrolase 6): acts upstream of or within, IEP PMID:18552355
- YUC7: acts upstream of or within, IMP PMID:22109847
- YY1: involved in, IEP PMID:26961720
- ZF2: acts upstream of or within, IEP PMID:10806347
- ZFHD1: acts upstream of or within, IMP PMID:17233795
- ZIFL1: acts upstream of or within, IMP PMID:23524662

Genes annotated directly: involved in, IBA; IEA (5):
AT5G27930, AT3G16800, LEA, ERD14, XERO1

Genes annotated directly: involved in, IBA (8):
- AT4G39130 (Dehydrin family protein)
- AT5G26990 (Drought-responsive family protein)
- RHC2A (RING-H2 finger C2A)
- AT4G36600 (Late embryogenesis abundant (LEA) protein)
- AT3G15280 (uncharacterized protein)
- PIP1;5 (plasma membrane intrinsic protein 1;5)
- AT5G53820 (Late embryogenesis abundant protein (LEA) family protein)
- AT5G38760 (Late embryogenesis abundant protein (LEA) family protein)

Shown not to apply (3):
- AT3G22490 (Seed maturation protein): involved in, IEP PMID:10412913
- DSI-1VOC (dessication-induced 1VOC superfamily protein): involved in, IEP PMID:18791196
- ESK1 (trichome birefringence-like protein (DUF828)): involved in, IMP PMID:17316173

Further genes annotated to more specific terms (57):
- ALDH3H1 (aldehyde dehydrogenase 3H1)
- ALDH7B4 (aldehyde dehydrogenase 7B4)
- AOC1 (allene oxide cyclase 1)
- AT1G18390 (Serine/Threonine kinase family catalytic domain protein)
- AT1G22810 (Integrase-type DNA-binding superfamily protein)
- AT1G27880 (DEAD/DEAH box RNA helicase family protein)
- AT1G61660 (basic helix-loop-helix (bHLH) DNA-binding superfamily protein)
- AT2G44060 (Late embryogenesis abundant protein, group 2)
- AT2G46140 (Late embryogenesis abundant protein)
- AT3G14320 (Zinc finger, C3HC4 type (RING finger) family protein)
- AT3G28270 (transmembrane protein, putative (DUF677))
- AT3G44380 (Late embryogenesis abundant (LEA) hydroxyproline-rich glycoprotein family)
- AT4G03260 (Outer arm dynein light chain 1 protein)
- AT4G29920 (Double Clp-N motif-containing P-loop nucleoside triphosphate hydrolases superfamily protein)
- AT4G34220 (Leucine-rich repeat protein kinase family protein)
- AT5G05110 (Cystatin/monellin family protein)
- AT5G18320 (ARM repeat superfamily protein)
- BPM1 (BTB-POZ and MATH domain 1)
- BPM2 (BTB-POZ and MATH domain 2)
- BPM4 (BTB-POZ and MATH domain 4)
- BPM5 (BTB-POZ and MATH domain 5)
- CHIA (chitinase A)
- CLO4 (Caleosin-related family protein)
- COR413-PM1 (cold regulated 413 plasma membrane 1)
- COR413IM1 (COLD REGULATED 314 INNER MEMBRANE 1)
- CRB (chloroplast RNA binding protein)
- CYS1 (cystatin-1)
- GPX3 (glutathione peroxidase 3)
- GRP-3 (glycine-rich protein 3)
- GSTU19 (glutathione S-transferase TAU 19)
- HPR (hydroxypyruvate reductase)
- LEA14 (Late embryogenesis abundant protein)
- LHCB2.1 (photosystem II light harvesting complex protein 2.1)
- LHCB2.2 (photosystem II light harvesting complex protein 2.2)
- LHCB2.3 (photosystem II light harvesting complex protein 2.3)
- LrgB (uncharacterized protein)
- MGL (methionine gamma-lyase)
- MTM1
- MYC2 (Basic helix-loop-helix (bHLH) DNA-binding family protein)
- NAC053 (NAC domain containing protein 53)
- OCT4 (organic cation/carnitine transporter4)
- OCT5 (organic cation/carnitine transporter5)
- OCT6 (organic cation/carnitine transporter 6)
- PAL1 (PHE ammonia lyase 1)
- PER1 (1-cysteine peroxiredoxin 1)
- PUM5 (pumilio 5)
- RCI3 (Peroxidase superfamily protein)
- RD20 (Caleosin-related family protein)
- RECQI1 (RECQ helicase l1)
- TCTP (translationally controlled tumor protein)
- UBC32 (ubiquitin-conjugating enzyme 32)
- UBC33 (ubiquitin-conjugating enzyme 33)
- UBC34 (ubiquitin-conjugating enzyme 34)
- UGT71C5 (UDP-glucosyl transferase 71C5)
- UGT74E2 (Uridine diphosphate glycosyltransferase 74E2)
- UGT76C2 (UDP-glucosyl transferase 76C2)
- YUC6 (Flavin-binding monooxygenase family protein)

GO term: response to water deprivation
Any process that results in a change in state or activity of a cell or an organism (in terms of movement, secretion, enzyme production, gene expression, etc.) as a result of a water deprivation stimulus, prolonged deprivation of water.
Identifier: GO:0009414
Synonyms: response to dehydration; response to drought; response to thirst
Parent terms: is a response to stress; is a response to water
Child terms with annotated genes: response to desiccation (19); drought recovery (13); cellular response to water deprivation (44)
